Organism: Drosophila melanogaster
Source: Gene Ontology annotations
Aspect: molecular function
Evidence codes: IEA electronic annotation

Genes annotated directly: enables, IEA (20):
CG4586, SdhAL, Acadvl, SdhA, ACOX1, su(r), Arc42, Sc2, CG17544, Acox57D-p, Mcad, CG9547, Acox57D-d, Egm, CG4860, CG6638, Acox3, CG3902, CG7840, Dhod

Further genes annotated to more specific terms (20):
CG11200, FASN1, SdhC, SdhB, SdhD, Dus1, Ppox, SdhCL, CG3597, SdhBL, FASN2, CG9471, CG3609, FASN3, CG16935, Dus3, Dus4, Coprox, Dus2, CG13280

GO term: oxidoreductase activity, acting on the CH-CH group of donors
Catalysis of an oxidation-reduction (redox) reaction in which a CH-CH group acts as a hydrogen or electron donor and reduces a hydrogen or electron acceptor.
Identifier: GO:0016627
Parent terms: is a oxidoreductase activity
Child terms with annotated genes: succinate dehydrogenase activity (7); dihydroorotate dehydrogenase activity (1); oxidoreductase activity, acting on the CH-CH group of donors, NAD or NADP as acceptor (16); oxidoreductase activity, acting on the CH-CH group of donors, oxygen as acceptor (8); oxidoreductase activity, acting on the CH-CH group of donors, quinone or related compound as acceptor (8); steroid dehydrogenase activity, acting on the CH-CH group of donors (1); oxidoreductase activity, acting on the CH-CH group of donors, with a flavin as acceptor (8); protoporphyrinogen oxidase activity (1)
